Organism: Mus musculus
Source: Mouse Genome Informatics, Mammalian Phenotype annotations of single-gene genotypes

Genes whose perturbation gives this phenotype (17):
- Acsm5 (acyl-CoA synthetase medium-chain family member 5): Acsm5<em1(IMPC)Bay>/Acsm5<em1(IMPC)Bay>
- Arsj (arylsulfatase J): Arsj<em1(IMPC)J>/Arsj<em1(IMPC)J>
- Cmya5 (cardiomyopathy associated 5): Cmya5<em1(IMPC)J>/Cmya5<em1(IMPC)J>
- Ctif (CBP80/20-dependent translation initiation factor): Ctif<em1(IMPC)J>/Ctif<em1(IMPC)J>
- Fam161a (family with sequence similarity 161, member A): Fam161a<tm1b(KOMP)Wtsi>/Fam161a<tm1b(KOMP)Wtsi>
- Fhod1 (formin homology 2 domain containing 1): Fhod1<em1(IMPC)J>/Fhod1<em1(IMPC)J>
- Fsd2 (fibronectin type III and SPRY domain containing 2): Fsd2<em1(IMPC)Mbp>/Fsd2<em1(IMPC)Mbp>
- Gnb2 (guanine nucleotide binding protein (G protein), beta 2): Gnb2<em1(IMPC)J>/Gnb2<em1(IMPC)J>
- Kin (Kin17 DNA and RNA binding protein): Kin<em1(IMPC)J>/Kin<+>
- Lilrb4b (leukocyte immunoglobulin-like receptor, subfamily B, member 4B): Lilrb4b<em1(IMPC)J>/Lilrb4b<em1(IMPC)J>
- Mtg1 (mitochondrial ribosome-associated GTPase 1): Mtg1<em1(IMPC)Bay>/Mtg1<+>
- Pdcd7 (programmed cell death 7): Pdcd7<em1(IMPC)Mbp>/Pdcd7<+>
- Prkab1 (protein kinase, AMP-activated, beta 1 non-catalytic subunit): Prkab1<tm1b(KOMP)Wtsi>/Prkab1<tm1b(KOMP)Wtsi>
- Rrad (Ras-related associated with diabetes): Rrad<tm1.1(KOMP)Vlcg>/Rrad<tm1.1(KOMP)Vlcg>
- Slc22a15 (solute carrier family 22 (organic anion/cation transporter), member 15): Slc22a15<em1(IMPC)J>/Slc22a15<em1(IMPC)J>
- Ubr7 (ubiquitin protein ligase E3 component n-recognin 7 (putative)): Ubr7<em1(IMPC)Tcp>/Ubr7<em1(IMPC)Tcp>
- Wdr6 (WD repeat domain 6): Wdr6<em1(IMPC)J>/Wdr6<em1(IMPC)J>

Phenotype: shortened RR interval
reduction in the length of the interval between an R wave and the next R wave; the RR interval is the inverse of the heart rate
Identifier: MP:0010507
Synonyms: decreased RR interval; reduced RR interval
Parent terms: is a increased heart rate; is a abnormal RR interval
